Rhabdomyosarcoma embryonal
Homo sapiens, Enrichr library Rare Diseases AutoRIF ARCHS4 Predictions

Set type: genes associated with a disease
Resource: https://amp.pharm.mssm.edu/geneshot/

Genes (200):
SREBF2, DOT1L, STRN4, DHX38, SFPQ, HNRNPU, MAML1, TRIP12, ILF3, USP5, INCENP, SNRNP200, FUBP3, FBXL19, SEC61A1, ZBTB12, FLII, ACIN1, YBX1, ZC3H7B, GATAD2A, PSMD3, ANAPC2, CALR, PHRF1,
NUP153, BLTP2, LMNB2, NONO, ATXN1L, LARP1, TRRAP, DCAF15, CAPRIN1, PRPF8, HDLBP, SND1, LRRC59, PRPF19, CDC42BPB, APH1A, UBP1, TTYH3, RPTOR, KDM5C, CCAR2, CARM1, EEF2, NUMA1, MAPKAP1,
PCNX3, PRKDC, INTS1, EIF4H, CKAP5, SP1, NOMO1, PBX2, NSD2, RAPGEF1, MPRIP, UBFD1, SF1, SENP3, SLC39A7, B4GALT5, FUS, NCOR2, ATXN7L3, ARHGAP35, GCN1, KDM3B, MOGS, FLNA, UBR4,
TCF20, TCF3, ABL1, HYOU1, KIFC1, SMARCD1, TMEM63B, NCAPD2, AKT1, DHX37, HTT, HNRNPUL2-BSCL2, MAPKAPK2, ARHGEF2, ARHGEF11, PIP5K1A, RCC2, TRIO, HNRNPUL1, GNB1, AP3D1, RAB35, SEPTIN9, PABPC4, PRKCSH,
BAG6, ASXL1, CAD, HDGF, UBE2E1, IPO5, DIDO1, DDX42, ABCC1, SSRP1, CHD4, POLR2A, PRR12, CIC, CPSF7, KHSRP, SCAF1, SRRT, ATXN2L, PRRC2A, MYO9B, FSCN1, TRIM28, GLYR1, HUWE1,
INPPL1, HCFC1, SRCAP, IPO7, SPINDOC, TRAF7, HNRNPL, MAZ, ZFP91, PRRC2B, MYH9, TAOK2, TRAPPC10, NUP205, NDST1, SRRM2, SZRD1, GTF3C1, DAG1, VAV2, ZDHHC5, HNRNPA3, PTBP1, CNOT1, GALNT2,
ISY1-RAB43, USP19, NELFB, GANAB, DDB1, UBA1, XPO1, SUPT6H, UBTF, GTF2I, NOP9, TAF15, HIRA, RAVER1, GPR107, UPF1, SCRIB, MLEC, NFE2L1, CNOT3, RAD23B, U2AF2, DAZAP1, SELENON, SBF1,
NACC1, HNRNPA0, CTNNA1, ERF, EIF4G1, SEC16A, KPNB1, UBQLN1, FAM168B, HNRNPUL2, PKM, MCM3AP, DVL3, SLC4A2, PLCG1, SMPD4, EIF3B, ANKRD52, MTA1, VCP, SMG5, POM121, CHERP, CMTR1, LMNB1
